regulation of smoothened signaling pathway
Canis lupus familiaris, Gene Ontology annotations

Any process that modulates the frequency, rate or extent of smoothened signaling.

Identifier: GO:0008589
Synonyms: regulation of hedgehog signaling pathway; regulation of hh signaling pathway; regulation of smoothened signalling pathway
Parent terms: is a regulation of signal transduction
Regulates: regulates smoothened signaling pathway
Child terms with annotated genes: negative regulation of smoothened signaling pathway (13); positive regulation of smoothened signaling pathway (24)
Aspect: biological process
Evidence codes: IEA electronic annotation

Genes annotated directly: involved in, IEA (6):
EFCAB7, FBXL17, GAS1, IFT122, INTU, RAB23

Further genes annotated to more specific terms (36):
- SMURF2 (SMAD specific E3 ubiquitin protein ligase 2)
- CDK1 (cyclin dependent kinase 1)
- PDCL (phosducin like)
- ULK4 (unc-51 like kinase 4)
- MOSMO (modulator of smoothened)
- TUBD1 (tubulin delta 1)
- STK36 (serine/threonine kinase 36)
- HSD11B2 (hydroxysteroid 11-beta dehydrogenase 2)
- GRK2 (G protein-coupled receptor kinase 2)
- DRC4 (dynein regulatory complex subunit 4)
- KCTD6 (potassium channel tetramerization domain containing 6)
- KCTD21 (potassium channel tetramerization domain containing 21)
- HERC4 (HECT and RLD domain containing E3 ubiquitin protein ligase 4)
- CDON (cell adhesion associated, oncogene regulated)
- SFRP1 (secreted frizzled related protein 1)
- DYRK2 (dual specificity tyrosine phosphorylation regulated kinase 2)
- MAPK1 (mitogen-activated protein kinase 1)
- VCP (valosin containing protein)
- DCDC2 (doublecortin domain containing 2)
- HHAT (hedgehog acyltransferase)
- TMEM216 (transmembrane protein 216)
- SUFU (SUFU negative regulator of hedgehog signaling)
- ULK3 (unc-51 like kinase 3)
- TXNDC15 (thioredoxin domain containing 15)
- SETD7 (SET domain containing 7, histone lysine methyltransferase)
- PTCH2 (patched 2)
- GSK3B (glycogen synthase kinase 3 beta)
- EVC (EvC ciliary complex subunit 1)
- PRKCD (protein kinase C delta)
- GLIS2 (GLIS family zinc finger 2)
- SMO (smoothened, frizzled class receptor)
- PRKACA (protein kinase cAMP-activated catalytic subunit alpha)
- CCDC66 (coiled-coil domain containing 66)
- PTCH1 (patched 1)
- ARRB2 (arrestin beta 2)
- GLI3 (GLI family zinc finger 3)
